Number of incorrect matches in round 399 raw
Homo sapiens, Enrichr library UK Biobank GWAS v1

Set type: genes mapped to variants associated with a trait
Resource: https://www.ukbiobank.ac.uk/tag/gwas/

Genes (33):
- ANKS1B (ankyrin repeat and sterile alpha motif domain containing 1B)
- APOC1 (apolipoprotein C1)
- ARB2A (ARB2 cotranscriptional regulator A)
- CADM1 (cell adhesion molecule 1)
- CADPS (calcium dependent secretion activator)
- CCNA1 (cyclin A1)
- CUL9 (cullin 9)
- ERCC4 (ERCC excision repair 4, endonuclease catalytic subunit)
- ERLIN1 (ER lipid raft associated 1)
- EXOC4 (exocyst complex component 4)
- EXT1 (exostosin glycosyltransferase 1)
- FANCL (FA complementation group L)
- FGF8 (fibroblast growth factor 8)
- GRIA1 (glutamate ionotropic receptor AMPA type subunit 1)
- GRIN2A (glutamate ionotropic receptor NMDA type subunit 2A)
- H2BC13 (H2B clustered histone 13)
- KIFC1 (kinesin family member C1)
- LMO7DN (LMO7 downstream neighbor)
- MAGEB18 (MAGE family member B18)
- MAPK3 (mitogen-activated protein kinase 3)
- MDFIC (MyoD family inhibitor domain containing)
- NR2F1 (nuclear receptor subfamily 2 group F member 1)
- PARD3 (par-3 family cell polarity regulator)
- PCDH7 (protocadherin 7)
- PFKFB4 (6-phosphofructo-2-kinase/fructose-2,6-biphosphatase 4)
- PIK3C3 (phosphatidylinositol 3-kinase catalytic subunit type 3)
- RPTOR (regulatory associated protein of MTOR complex 1)
- STX1B (syntaxin 1B)
- TG (thyroglobulin)
- TMEM219 (transmembrane protein 219)
- TPST2 (tyrosylprotein sulfotransferase 2)
- TSPAN14 (tetraspanin 14)
- YTHDF3 (YTH N6-methyladenosine RNA binding protein F3)
